Organism: Candida tropicalis MYA-3404
Source: Gene Ontology annotations
Aspect: cellular component
Evidence codes: IEA electronic annotation

Genes annotated directly (1):
- SRP101: part of, IEA

GO term: signal recognition particle receptor complex
A transmembrane heterodimeric protein located in the membrane of the rough endoplasmic reticulum. Both subunits contain GTPase domains with which signal recognition particle interacts. In the presence of GTP and SRP receptor, SRP is released from the ribosome-nascent chain complex.
Identifier: GO:0005785
Synonyms: SR complex
Parent terms: is a membrane protein complex; is a endoplasmic reticulum protein-containing complex; part of rough endoplasmic reticulum membrane
